Phenotype: coiling frequency increased
Species: Caenorhabditis elegans
Database: WormBase phenotype annotations
Description: Animals spend more time with their body posture in a coil or they increase the frequency with which they form coils compared to control animals.
Identifier: WBPhenotype:0002300
Parent terms: is a coiling frequency variant

Genes whose perturbation gives this phenotype (119):
- 21ur-11728 (ncRNA): (allele) WBPaper00043908
- 21ur-13027 (ncRNA): (allele) WBPaper00043908
- acd-2 (DEgenerin Like): (allele) WBPaper00043908
- acd-5 (DEgenerin Like): (allele) WBPaper00043908
- acr-14 (AcetylCholine Receptor): (allele) WBPaper00043908
- acr-2 (Acetylcholine receptor subunit beta-type acr-2): (allele) WBPaper00043908
- acr-3 (Acetylcholine receptor subunit beta-type acr-3): (allele) WBPaper00043908
- acr-6 (AcetylCholine Receptor): (allele) WBPaper00043908
- acr-9 (AcetylCholine Receptor): (allele) WBPaper00043908
- asic-2 (Degenerin-like protein asic-2): (allele) WBPaper00043908
- asp-9 (Peptidase A1 domain-containing protein): (allele) WBPaper00043908
- bas-1 (Aromatic-L-amino-acid decarboxylase): (allele) WBPaper00043908
- basl-1 (Aromatic-L-amino-acid decarboxylase): (allele) WBPaper00043908
- C01G10.20: (allele) WBPaper00043908
- C15C8.6 (Serpentine Receptor, class Z): (allele) WBPaper00043908
- C15C8.8 (uncharacterized protein): (allele) WBPaper00043908
- C25D7.19: (allele) WBPaper00043908
- C29E6.8 (ncRNA): (allele) WBPaper00043908
- dnc-1 (Dynactin subunit 1;Dynein associated protein domain-containing protein): (allele) WBPaper00043908
- dop-2 (Dopamine receptor 2): (allele) WBPaper00043908
- dop-4 (Dopamine receptor 4): (allele) WBPaper00043908
- egas-2 (EGF-like domain-containing protein): (allele) WBPaper00043908
- egg-5 (Inactive protein-tyrosine phosphatase egg-5): (allele) WBPaper00043908
- egl-11: (allele) WBPaper00043908
- egl-12: (allele) WBPaper00043908
- egl-2 (Potassium voltage-gated channel protein eag): (allele) WBPaper00043908
- egl-20 (Protein Wnt): (allele) WBPaper00043908
- egl-21 (Carboxypeptidase E): (allele) WBPaper00043908
- egl-27 (Egg-laying defective protein 27;GATA-type domain-containing protein): (allele) WBPaper00043908
- egl-32: (allele) WBPaper00043908
- egl-5 (Homeobox protein egl-5): (allele) WBPaper00043908
- egl-7: (allele) WBPaper00043908
- egl-9 (Hypoxia-inducible factor prolyl hydroxylase): (allele) WBPaper00043908
- ets-10 (ETS class transcription factor): (allele) WBPaper00043908
- F53F10.9: (allele) WBPaper00043908
- F54E4.4 (ShKT domain-containing protein): (allele) WBPaper00043908
- flp-12 (FMRF-Like Peptide): (allele) WBPaper00043908
- flp-17 (FMRF-Like Peptide): (allele) WBPaper00043908
- flr-1 (amiloride-sensitive sodium channel family protein): (allele) WBPaper00043908
- gly-2 (Alpha-1,6-mannosylglycoprotein 6-beta-N-acetylglucosaminyltransferase): (allele) WBPaper00043908
- gpa-11 (Guanine nucleotide-binding protein alpha-11 subunit): (allele) WBPaper00043908
- gpa-13 (Guanine nucleotide-binding protein alpha-13 subunit): (allele) WBPaper00043908
- gpa-14 (Guanine nucleotide-binding protein alpha-14 subunit): (allele) WBPaper00043908
- gpa-15 (Guanine nucleotide-binding protein alpha-15 subunit): (allele) WBPaper00043908
- gpa-2 (Guanine nucleotide-binding protein alpha-2 subunit): (allele) WBPaper00043908
- gpa-3 (Guanine nucleotide-binding protein alpha-3 subunit): (allele) WBPaper00043908
- gpa-4 (Guanine nucleotide-binding protein alpha-4 subunit): (allele) WBPaper00043908
- gpa-5 (Guanine nucleotide-binding protein alpha-5 subunit): (allele) WBPaper00043908
- gpa-6 (Guanine nucleotide-binding protein alpha-6 subunit): (allele) WBPaper00043908
- gpa-8 (Guanine nucleotide-binding protein alpha-8 subunit): (allele) WBPaper00043908
- hcf-1 (Host cell factor homolog hcf-1): (allele) WBPaper00043908
- ins-2 (putative insulin-like peptide beta-type 2): (allele) WBPaper00043908
- ins-25 (INSulin related): (allele) WBPaper00043908
- ins-28 (INSulin related): (allele) WBPaper00043908
- ins-3 (putative insulin-like peptide beta-type 3): (allele) WBPaper00043908
- jnk-1 (Stress-activated protein kinase jnk-1): (allele) WBPaper00043908
- K11G12.9 (ncRNA): (allele) WBPaper00043908
- lev-1 (Acetylcholine receptor subunit beta-type lev-1): (allele) WBPaper00043908
- lig-4 (DNA ligase IV): (allele) WBPaper00043908
- lon-2 (LONg): (allele) WBPaper00043908
- M01A10.7 (ncRNA): (allele) WBPaper00043908
- mec-10 (Degenerin mec-10): (allele) WBPaper00043908
- mir-124 (ncRNA): (allele) WBPaper00043908
- mod-1 (Serotonin-gated chloride channel mod-1): (allele) WBPaper00043908
- nlp-1 (Neuropeptide-like protein 1): (allele) WBPaper00043908
- nlp-17 (Neuropeptide-Like Protein): (allele) WBPaper00043908
- nlp-8 (SFDRMGGTEFGLM): (allele) WBPaper00043908
- npr-11 (Putative neuropeptide Y receptor 11): (allele) WBPaper00043908
- npr-2 (G-protein coupled receptors family 1 profile domain-containing protein): (allele) WBPaper00043908
- ocr-4 (Ion transport domain-containing protein): (allele) WBPaper00043908
- odr-3 (Guanine nucleotide-binding protein alpha-17 subunit): (allele) WBPaper00043908
- rab-3 (Ras-related protein Rab-3): (allele) WBPaper00043908
- sem-4 (Spalt-like protein sem-4): (allele) WBPaper00043908
- ser-1 (G-protein coupled receptors family 1 profile domain-containing protein): (allele) WBPaper00043908
- ser-5 (G-protein coupled receptors family 1 profile domain-containing protein): (allele) WBPaper00043908
- sng-1 (Synaptogyrin homolog 1): (allele) WBPaper00043908
- syg-2 (Nephrin;Synaptogenesis protein syg-2): (allele) WBPaper00043908
- T10A3.2 (ncRNA): (allele) WBPaper00043908
- T10A3.5 (ncRNA): (allele) WBPaper00043908
- T19A6.1 (PQ-loop repeat-containing protein 1): (allele) WBPaper00043908
- tom-1 (Lethal giant larvae homologue 2 domain-containing protein;V-SNARE coiled-coil homology domain-containing protein): (allele) WBPaper00043908
- tph-1 (Biopterin-dependent aromatic amino acid hydroxylase family profile domain-containing protein): (allele) WBPaper00043908
- trp-4 (Ion transport domain-containing protein): (allele) WBPaper00043908
- trpa-1 (Ion transport domain-containing protein;Transient receptor potential cation channel subfamily A member 1 homolog): (allele) WBPaper00043908
- trpl-2 (Ion_trans domain-containing protein): (allele) WBPaper00043908
- tyra-3 (G-protein coupled receptors family 1 profile domain-containing protein): (allele) WBPaper00043908
- unc-1 (Band 7 domain-containing protein;Protein unc-1): (allele) WBPaper00043908
- unc-10 (Rab-3-interacting molecule unc-10): (allele) WBPaper00043908
- unc-101 (AP-1 complex subunit mu-1-I;MHD domain-containing protein): (allele) WBPaper00043908
- unc-104 (Kinesin-like protein unc-104): (allele) WBPaper00043908
- unc-105 (Degenerin-like protein unc-105): (allele) WBPaper00043908
- unc-108 (Ras-related protein Rab-2): (allele) WBPaper00043908
- unc-115 (Actin-binding lim zn-finger protein limatin involved in axon guidance): (allele) WBPaper00043908
- unc-118: (allele) WBPaper00043908
- unc-122 (Olfactomedin-like domain-containing protein): (allele) WBPaper00043908
- unc-14 (RUN domain-containing protein): (allele) WBPaper00043908
- unc-18 (Acetylcholine regulator unc-18): (allele) WBPaper00043908
- unc-2 (Voltage-dependent calcium channel type A subunit alpha-1): (allele) WBPaper00043908
- unc-26 (Synaptojanin): (allele) WBPaper00043908
- unc-3 (Transcription factor unc-3): (allele) WBPaper00043908
- unc-30 (Homeobox domain-containing protein;Homeobox protein unc-30): (allele) WBPaper00043908
- unc-32 (V-type proton ATPase 116 kDa subunit a 1): (allele) WBPaper00043908
- unc-34 (VASP tetramerization domain-containing protein;VASP_tetra domain-containing protein;WH1 domain-containing protein): (allele) WBPaper00043908
- unc-37 (Transcription factor unc-37): (allele) WBPaper00043908
- unc-38 (Acetylcholine receptor subunit alpha-type unc-38): (allele) WBPaper00043908
- unc-4 (Homeobox protein unc-4): (allele) WBPaper00043908
- unc-44 (AO66 ankyrin;Ankyrin-2;Trans-sialidase;UNC-44;ZU5 domain-containing protein): (allele) WBPaper00043908
- unc-55 (Nuclear hormone receptor unc-55): (allele) WBPaper00043908
- unc-63 (Acetylcholine receptor subunit alpha-type unc-63): (allele) WBPaper00043908
- unc-68 (Ryanodine receptor): (allele) WBPaper00043908
- unc-69 (Short coiled-coil protein;Short coiled-coil protein homolog): (allele) WBPaper00043908
- unc-75 (RRM domain-containing protein): (allele) WBPaper00043908
- unc-76 (MitMem_reg domain-containing protein;UNC-76): (allele) WBPaper00043908
- unc-77 (Sodium leak channel NALCN): (allele) WBPaper00043908
- unc-8 (Degenerin unc-8): (allele) WBPaper00043908
- unc-9 (Innexin;Innexin unc-9): (allele) WBPaper00043908
- vab-7 (Homeobox protein vab-7): (allele) WBPaper00043908
- ZK1290.18 (ncRNA): (allele) WBPaper00043908
- zyg-9 (Zygote defective protein 9): (allele) WBPaper00043908
